Phenotype: Upper limb amyotrophy
Species: Homo sapiens
Database: Human Phenotype Ontology gene annotations
Description: Muscular atrophy involving the muscles of the upper limbs.
Identifier: HP:0009129
Synonyms: Amyotrophy involving the upper limbs
Parent terms: is a Abnormality of the musculature of the upper limbs; is a Skeletal muscle atrophy
Child terms with annotated genes: Distal upper limb amyotrophy (77)

Genes with this phenotype in their diseases (19):
- HK1 (hexokinase 1): Charcot-Marie-Tooth disease type 4G (ORPHA:99953, frequent)
- PAX3 (paired box 3): Waardenburg syndrome type 3 (OMIM:148820, 1/2)
- CYP7B1 (cytochrome P450 family 7 subfamily B member 1): hereditary spastic paraplegia 5A (OMIM:270800, 2/16); Autosomal recessive spastic paraplegia type 5A (ORPHA:100986, very rare)
- MORC2 (MORC family CW-type zinc finger 2): Autosomal dominant Charcot-Marie-Tooth disease type 2Z (ORPHA:466768, frequent)
- ANO5 (anoctamin 5): Anoctamin-5-related limb-girdle muscular dystrophy R12 (ORPHA:206549, occasional)
- SPTAN1 (spectrin alpha, non-erythrocytic 1): neuronopathy, distal hereditary motor, autosomal dominant 11 (OMIM:620528, 2/2)
- NDRG1 (N-myc downstream regulated 1): Charcot-Marie-Tooth disease type 4D (ORPHA:99950, occasional)
- HSPB1 (heat shock protein family B (small) member 1): Charcot-Marie-Tooth disease axonal type 2F (OMIM:606595, 7/7); Autosomal dominant Charcot-Marie-Tooth disease type 2F (ORPHA:99940, very frequent)
- LMNA (lamin A/C): Emery-Dreifuss muscular dystrophy 2, autosomal dominant (OMIM:181350, 7/41)
- HMGCR (3-hydroxy-3-methylglutaryl-CoA reductase): muscular dystrophy, limb-girdle, autosomal recessive 28 (OMIM:620375, 4/4)
- MFN2 (mitofusin 2): Charcot-Marie-Tooth disease, axonal, autosomal recessive, type 2a2b; (OMIM:617087, 3/3)
- GARS1 (glycyl-tRNA synthetase 1): neuronopathy, distal hereditary motor, type 5A (OMIM:600794); Charcot-Marie-Tooth disease type 2D (OMIM:601472)
- KAT6A (lysine acetyltransferase 6A): autosomal dominant intellectual disability-craniofacial anomalies-cardiac defects syndrome (OMIM:616268, 4/5)
- INPP4A (inositol polyphosphate-4-phosphatase type I A): neurodevelopmental disorder with growth impairment, quadriparesis, and poor or absent speech (OMIM:621354, 2/2)
- ADSS1 (adenylosuccinate synthase 1): Adenylosuccinate synthetase-like 1-related distal myopathy (ORPHA:482601, frequent)
- KIF5A (kinesin family member 5A): Autosomal dominant spastic paraplegia type 10 (ORPHA:100991, occasional)
- SEPTIN9 (septin 9): Neuralgic amyotrophy (ORPHA:2901, very frequent)
- NEFH (neurofilament heavy chain): Charcot-Marie-Tooth disease axonal type 2CC (OMIM:616924, 3/4)
- KY (kyphoscoliosis peptidase): Kyphoscoliosis-lateral tongue atrophy-hereditary spastic paraplegia syndrome (ORPHA:496689, frequent)

Further genes annotated to more specific terms (74):
- SLC52A3 (solute carrier family 52 member 3)
- CAV3 (caveolin 3)
- FXN (frataxin)
- COX18 (cytochrome c oxidase assembly factor COX18)
- SLC25A21 (solute carrier family 25 member 21)
- CADM3 (cell adhesion molecule 3)
- SQSTM1 (sequestosome 1)
- RYR1 (ryanodine receptor 1)
- NOTCH2NLC (notch 2 N-terminal like C)
- PMP22 (peripheral myelin protein 22)
- LDB3 (LIM domain binding 3)
- MPV17 (mitochondrial inner membrane protein MPV17)
- NEFL (neurofilament light chain)
- TRPV4 (transient receptor potential cation channel subfamily V member 4)
- TIA1 (TIA1 cytotoxic granule associated RNA binding protein)
- IDUA (alpha-L-iduronidase)
- GTPBP2 (GTP binding protein 2)
- SVBP (small vasohibin binding protein)
- SLC12A6 (solute carrier family 12 member 6)
- ITPR3 (inositol 1,4,5-trisphosphate receptor type 3)
- ARHGAP19 (Rho GTPase activating protein 19)
- GBF1 (golgi brefeldin A resistant guanine nucleotide exchange factor 1)
- TIMM8A (translocase of inner mitochondrial membrane 8A)
- TNR (tenascin R)
- INF2 (inverted formin 2)
- PDK3 (pyruvate dehydrogenase kinase 3)
- HARS1 (histidyl-tRNA synthetase 1)
- MARS1 (methionyl-tRNA synthetase 1)
- UBAP2L (ubiquitin associated protein 2 like)
- ADAMTS15 (ADAM metallopeptidase with thrombospondin type 1 motif 15)
- DYSF (dysferlin)
- TNXB (tenascin XB)
- PLOD3 (procollagen-lysine,2-oxoglutarate 5-dioxygenase 3)
- ABCD3 (ATP binding cassette subfamily D member 3)
- KIF1A (kinesin family member 1A)
- ACTA1 (actin alpha 1, skeletal muscle)
- HSPB3 (heat shock protein family B (small) member 3)
- RTN2 (reticulon 2)
- HINT1 (histidine triad nucleotide binding protein 1)
- FLNC (filamin C)
- REEP1 (receptor accessory protein 1)
- TRIM2 (tripartite motif containing 2)
- NGLY1 (N-glycanase 1)
- FBLN5 (fibulin 5)
- SPG11 (SPG11 vesicle trafficking associated, spatacsin)
- MPZ (myelin protein zero)
- KLHL9 (kelch like family member 9)
- SLC39A13 (solute carrier family 39 member 13)
- NEB (nebulin)
- SLC5A6 (solute carrier family 5 member 6)
- CEP126 (centrosomal protein 126)
- CPLANE1 (ciliogenesis and planar polarity effector complex subunit 1)
- RILPL1 (Rab interacting lysosomal protein like 1)
- HNRNPA1 (heterogeneous nuclear ribonucleoprotein A1)
- SCO2 (synthesis of cytochrome C oxidase 2)
- GIPC1 (GIPC PDZ domain containing family member 1)
- DCTN1 (dynactin subunit 1)
- VCP (valosin containing protein)
- SPTLC1 (serine palmitoyltransferase long chain base subunit 1)
- LRP12 (LDL receptor related protein 12)
- CHRNA1 (cholinergic receptor nicotinic alpha 1 subunit)
- CHCHD10 (coiled-coil-helix-coiled-coil-helix domain containing 10)
- ALS2 (alsin Rho guanine nucleotide exchange factor ALS2)
- COMP (cartilage oligomeric matrix protein)
- MATR3 (matrin 3)
- GNB4 (G protein subunit beta 4)
- PRX (periaxin)
- NUTM2B-AS1 (NUTM2B antisense RNA 1)
- TFG (trafficking from ER to golgi regulator)
- JAG1 (jagged canonical Notch ligand 1)
- GDAP1 (ganglioside induced differentiation associated protein 1)
- GJB1 (gap junction protein beta 1)
- BSCL2 (BSCL2 lipid droplet biogenesis associated, seipin)
- WARS1 (tryptophanyl-tRNA synthetase 1)
